Organism: Homo sapiens
Source: Enrichr library BioPlex 2017
Set type: proteins that physically interact with the named protein or belong to its complex
Resource: http://bioplex.hms.harvard.edu/

Genes (12):
- ENTREP1 (endosomal transmembrane epsin interactor 1)
- TOM1L1 (target of myb1 like 1 membrane trafficking protein)
- SCYL1 (SCY1 like pseudokinase 1)
- HSPA8 (heat shock protein family A (Hsp70) member 8)
- GPR52 (G protein-coupled receptor 52)
- TSPAN17 (tetraspanin 17)
- YIPF3 (Yip1 domain family member 3)
- TSPAN5 (tetraspanin 5)
- SLC6A15 (solute carrier family 6 member 15)
- SLC7A1 (solute carrier family 7 member 1)
- KDELR3 (KDEL endoplasmic reticulum protein retention receptor 3)
- GPHRA (golgi pH regulator A)

Set: AGPAT3
